Set: PMC7031270 F6
Species: Homo sapiens
Database: Enrichr library PFOCR Pathways 2023
Study: PMC7031270
Set type: genes read from a pathway figure of a published paper
Resource: https://pfocr.wikipathways.org/

Genes (30):
- BARX2 (BARX homeobox 2)
- CCND1 (cyclin D1)
- CDKN2B (cyclin dependent kinase inhibitor 2B)
- CEBPA (CCAAT enhancer binding protein alpha)
- DACH1 (dachshund family transcription factor 1)
- DSC1 (desmocollin 1)
- DSG1 (desmoglein 1)
- DSG1A
- DSG1B
- EHF (ETS homologous factor)
- ELF3 (E74 like ETS transcription factor 3)
- FLG (filaggrin)
- FOS (Fos proto-oncogene, AP-1 transcription factor subunit)
- FOXN1 (forkhead box N1)
- FOXQ1 (forkhead box Q1)
- GRHL1 (grainyhead like transcription factor 1)
- HOPX (HOP homeobox)
- IRF6 (interferon regulatory factor 6)
- IVL (involucrin)
- JUN (Jun proto-oncogene, AP-1 transcription factor subunit)
- KLF5 (KLF transcription factor 5)
- KRT1 (keratin 1)
- KRT10 (keratin 10)
- LORICRIN (loricrin cornified envelope precursor protein)
- NOTCH1 (notch receptor 1)
- PAX6 (paired box 6)
- PITX1 (paired like homeodomain 1)
- TGM1 (transglutaminase 1)
- TP63 (tumor protein p63)
- TRP63
